immunodeficiency 14
Homo sapiens, Rat Genome Database disease ontology annotations

A combined T cell and B cell immunodeficiency characterized by B- and T-cell abnormalities and onset of recurrent sinopulmonary and other infections in early childhood that has material basis in heterozygous activating mutation in the PIK3CD gene on chromosome 1p36.22.

Identifier: DOID:0111936
Synonyms: activated PI3K-delta syndrome; APDS; APDS (Activated PI3K-delta Syndrome); APD Syndrome; IMD14; p110-delta-activating mutation causing senescent T cells, lymphadenopathy, and immunodeficiency
Parent terms: is a autosomal dominant disease; is a combined T cell and B cell immunodeficiency
Evidence codes: IAGP association of genotype and phenotype; ISS sequence or structural similarity

Genes annotated directly (2):
- PIK3CD (phosphatidylinositol-4,5-bisphosphate 3-kinase catalytic subunit delta): IAGP from ClinVar; IAGP from OMIM; IAGP from ClinVar PMID:16199547; 13 more
- PIK3R1 (phosphoinositide-3-kinase regulatory subunit 1): IAGP from ClinVar PMID:10768093; IAGP from ClinVar PMID:22351933; IAGP from ClinVar PMID:28492532; 1 more
